# androgen insensitivity syndrome

Organism: Mus musculus
Source: Alliance of Genome Resources disease annotations
Evidence codes: IEA electronic annotation; TAS traceable author statement

A disorder of sexual development that is characterized by the inability of the cell to respond to androgens in individuals with a karyotype of 46,XY resulting in female physical traits but male genetic makeup.

Associated genes (3):
- Ar (androgen receptor): implicated, TAS (Ar<tm1Ska>) PMID:12943692; TAS (Ar<Tfm>) PMID:5452809; TAS (Ar<tm1.1Verh>) PMID:14745012; 3 more | marker via orthology, IEA based on Ar (Rno) | implicated via orthology, IEA based on AR (Hsa)
- Fkbp4 (FK506 binding protein 4): implicated, TAS (Fkbp4<tm1Dvds>) PMID:15831525; TAS (Fkbp4<tm1Shou>) PMID:17142810
- Kat7 (K(lysine) acetyltransferase 7): marker via orthology, IEA based on KAT7 (Hsa)

Identifier: DOID:4674
Synonyms: AIS; androgen insensitivity syndromes; androgen receptor deficiency; Androgen Resistance Syndrome; androgen resistance syndromes; AR Deficiencies
Parent terms: is a X-linked monogenic disease; is a disorder of sexual development; is a syndrome; is a 46, XY Disorders of Sex Development
Child terms with annotated genes: partial androgen insensitivity syndrome (1)
